Organism: Homo sapiens
Source: ENCORI (starBase), predicted sites supported by Argonaute CLIP-seq

Targets (623):
ABAT, ABHD10, ABL1, ABL2, AC087721.2, AC092143.1, AC231657.3, ACKR3, ACVR2B, ADAMTS4, ADIPOR2, ADSS2, AHNAK, AHRR, AKIRIN1, AL033529.1, AL139011.2, AL358472.7, AL445685.3, ALCAM, ALPL, AMMECR1L, AMOT, ANKFY1, ANKRD13A,
ANKRD52, AP001931.2, AP2B1, APBB3, APLN, APOD, APPBP2, ARB2A, ARF1, ARHGAP35, ARHGEF12, ARHGEF17, ARK2N, ARL2BP, ASPH, ASXL2, ATAD1, ATF7, ATOSB, ATP11A, ATP11B, ATP6AP2, ATP6V1A, ATP8B2, ATP9A,
ATPAF1, ATXN7L3, AXIN2, B3GLCT, BAMBI, BAP1, BAZ2A, BCAM, BCL2L12, BCL9L, BCR, BLOC1S5-TXNDC5, BRWD1, BTF3L4, C1orf198, C8orf33, C8orf58, CACNA1C, CAMK2G, CAND1, CANT1, CAPNS1, CARMIL1, CAV2, CAVIN3,
CBFB, CBX5, CBX6, CCL22, CCNL1, CD34, CD44, CDC25B, CDC42EP3, CDC42SE1, CDCA4, CDCA5, CDCP1, CDH1, CDH11, CDH5, CDK2, CDK6, CDKN2A, CDV3, CECR2, CELF1, CELSR3, CENPB, CERS6,
CHAC1, CHCHD7, CHD8, CHERP, CHM, CHST3, CLCF1, CLCN5, CLIC4, CLIP4, CNBP, COL5A3, COPS2, COPZ1, CPD, CPSF2, CRAMP1, CREBL2, CRYL1, CSDE1, CSNK1G1, CTDSPL, CTNNA1, CTNND1, CTSD,
CUX1, CXCL5, CYB561, CYCS, DAZAP2, DBNL, DBT, DCAF1, DCAF12, DCAF8, DCTN3, DDI2, DDX17, DDX5, DDX6, DERA, DHDDS, DHX35, DIO2, DMTN, DNAJB1, DNAJB12, DORIP1, DR1, DSTN,
DSTYK, E2F2, E2F4, E2F7, EFHD2, EFR3A, EFTUD2, EGFR, EGR2, EHD1, EIF1, EIF3M, ELAVL3, ELOVL2, EMB, ENAH, ENOPH1, EOGT, EPB41, EPB41L4B, EPDR1, EPM2AIP1, EPN2, ESS2, ETF1,
EXOSC6, FAM117A, FAM120A, FAM222B, FAM234B, FAM3A, FAR1, FBXO41, FHL1, FHL2, FKBP10, FNDC3B, FOXJ2, FOXJ3, FOXK1, FOXP4, FYTTD1, GAK, GATAD2B, GCC1, GGA3, GIGYF1, GIT1, GMCL1, GNA13,
GNAO1, GOSR2, GPATCH2L, GPATCH8, GPD2, GRPEL1, GSK3B, GSTCD, HAS2, HIC1, HIC2, HIF1AN, HIGD2A, HIP1, HMGCR, HNRNPA0, HNRNPR, HOXA5, HOXD9, HTATIP2, HYCC1, HYOU1, IGF2R, IL2RB, ING5,
INO80D, INSIG1, INTS2, INTS8, IPO9, IQGAP1, IRF2BPL, ITGB3, ITM2C, JCAD, JRK, JUND, JUP, KAT6A, KCNJ11, KCTD12, KCTD15, KDM2A, KDM4B, KDM5A, KHNYN, KIAA1549, KIF1A, KIF5B, KIF5C,
KLF16, KLHL38, KLHL6, KMT2A, KMT5B, KRT8, LAPTM4B, LARGE1, LARP1, LARP4B, LAS1L, LATS1, LCLAT1, LCOR, LEF1, LEMD3, LGALS3BP, LIMD1, LITAF, LMO3, LONRF1, LONRF2, LPGAT1, LPL, LPXN,
LRATD2, LRCH4, LRPPRC, LRRC14, LRRC8B, LSM4, LUZP1, LZIC, LZTR1, MAFF, MAFG, MAGOHB, MANF, MAP3K11, MAP3K2, MAP3K9, MAP4, MAPK9, MAPKAP1, MAPRE1, MARCKSL1, MARK3, MAT2A, MBNL1, MCFD2,
MECP2, MEF2A, MEF2D, MEGF8, MFN2, MGAT4B, MIB1, MIDEAS, MIDN, MINK1, MLEC, MLF2, MLLT1, MOBP, MRPL54, MRPS10, MSL1, MTDH, MTF1, MTMR1, MTPN, MTUS1, MYO1C, MYO5A, MYPOP,
MYRF, NAA15, NAA30, NAB2, NABP1, NAV1, NCKIPSD, NCOA3, NCOR2, NDE1, NDUFAF8, NECAP1, NECTIN1, NFIX, NIBAN2, NKAPD1, NLK, NMNAT2, NOL4L, NOTCH2, NPLOC4, NQO1, NR2C2, NRAS, NRGN,
NT5E, NUCB1, NUCKS1, NUDCD3, NUP210, NUP43, NUSAP1, OAF, OAS2, OGA, OTUD4, PAQR3, PBRM1, PCBP4, PCNX3, PDCD6-AHRR, PDE2A, PDE4A, PDLIM5, PDPK1, PDXK, PEAK1, PELI2, PGAP1, PGS1,
PHACTR2, PHB2, PHF6, PI15, PICALM, PIM1, PITPNA, PLA2G3, PLAG1, PLAGL2, PLAUR, PLEKHH1, PLXNA2, PLXNA3, PLXNB2, PNP, PNPLA3, PNRC2, POLA1, POLR3K, PPIL1, PPP1CC, PPP1R14C, PPP2R1B, PPP2R5A,
PPP3CB, PRAF2, PRDX2, PRKAA2, PRKACB, PRKAG2, PSMB4, PSMD7, PTGES3, PTPRB, PUM2, PYGO2, RAB10, RAB1B, RAB2B, RAC1, RAI1, RANBP10, RASA3, RASGEF1A, RASL10B, RASSF5, RB1, RBL1, RBMS2,
RCBTB1, RFX5, RGS4, RHOG, RMND5A, RNF152, RNF24, RPL13A, RPUSD4, RSKR, RTKN, RUSF1, RYBP, SARAF, SBF1, SCARB2, SCD5, SCN5A, SEC61A1, SEMA4C, SEPTIN2, SEPTIN3, SEPTIN8, SERPINB9, SETDB1,
SF3B2, SFPQ, SFRP1, SGPL1, SH3BGRL2, SH3GLB1, SH3PXD2A, SHANK3, SHCBP1, SHMT2, SIAE, SIRT1, SIX1, SLC23A2, SLC25A13, SLC25A28, SLC25A44, SLC35B2, SLC37A3, SLC39A1, SLC41A1, SLC4A7, SLC6A15, SLC6A8, SMAD2,
SMG1, SMUG1, SNRNP48, SNRPB, SNX11, SNX29, SON, SPIRE1, SPSB1, SPTBN1, SRSF8, SSR1, SSR2, STAT1, STAT3, STAT6, STK24, STK38L, STK40, SUN2, SVIP, SWAP70, TAF5L, TARS3, TBR1,
TCEANC2, TENT5A, TEX261, TGOLN2, TIPARP, TLCD3A, TLN1, TMBIM1, TMBIM6, TMED4, TMED5, TMED7, TMEM116, TMEM123, TMEM127, TMEM138, TMEM154, TMEM158, TMEM178B, TMEM203, TMEM214, TMEM43, TMEM59, TMEM64, TMEM68,
TMPO, TNFAIP1, TNFRSF12A, TNKS, TNPO1, TNRC6A, TOMM40L, TPGS2, TPI1, TRA2B, TRIM25, TRIM4, TRIM46, TRIM59, TRIM8, TSC1, TSPAN14, TSPYL1, TTL, TUBB3, TXNDC12, TXNDC5, TYRO3, UBAP2L, UBE2D3,
UBE2R2, UBE2W, UBE2Z, UBQLN2, UBXN2B, UNC45A, UNG, USP14, USP31, USP36, USP40, USP47, VAT1, VCL, VEZF1, VKORC1L1, VPS13C, VPS25, VPS37B, VPS39, WASF2, WASHC4, WDFY3, WDR5, WDR6,
WDR73, WDR82, WNK1, WWC3, XPO6, XPR1, YKT6, YOD1, YPEL3, ZBTB11, ZBTB39, ZBTB8A, ZCCHC14, ZDHHC3, ZFAND5, ZFHX3, ZFP36L1, ZFP36L2, ZFP91, ZFR, ZFX, ZFYVE26, ZHX2, ZKSCAN1, ZMAT2,
ZNF106, ZNF136, ZNF142, ZNF24, ZNF253, ZNF322, ZNF362, ZNF385A, ZNF395, ZNF484, ZNF544, ZNF584, ZNF585B, ZNF623, ZNF655, ZNF689, ZNF70, ZNF704, ZNF74, ZNF76, ZNF800, ZNF862, ZNF92

microRNA: hsa-miR-1296-5p
